Organism: Mus musculus
Source: miEAA, miRWalk GO mature

microRNAs (2):
mmu-miR-9-5p, mmu-miR-150-5p

microRNA set: GO0004950 chemokine receptor activity
